Disease: amyotrophic lateral sclerosis type 4
Species: Danio rerio
Database: Alliance of Genome Resources disease annotations
Description: An amyotrophic lateral sclerosis with juvenile onset that has material basis in mutation in the SETX gene on chromosome 9.
Identifier: DOID:0060196
Synonyms: ALS 4; ALS4; amyotrophic lateral sclerosis 4; dHMN with upper motor neuron signs; distal hereditary motor neuronopathy with pyramidal features; distal hereditary motor neuropathy with pyramidal features
Parent terms: is a Juvenile Amyotrophic Lateral Sclerosis
Evidence codes: IEA electronic annotation

Associated genes (1):
- setx (senataxin): implicated via orthology, IEA based on SEN1 (Sce), SETX (Hsa), Setx (Mmu)
